Organism: Homo sapiens
Source: CellMarker 2.0
Tissue: Fetus
Condition: normal

Marker genes (1):
- HLA-DR: experiment (PMID 31474997)

Cell type: Antigen-presenting cell, Fetus
Cell Ontology: CL:0000145
Papers: Early-Life Compartmentalization of Immune Cells in Human Fetal Tissues Revealed by High-Dimensional Mass Cytometry. Frontiers in immunology 2019 (PMID 31474997)
